positive regulation of neuron differentiation (GO:0045666)
Drosophila melanogaster, FlyEnrichr library GO Biological Process 2018

Set type: genes annotated to a Gene Ontology biological process

Genes (11):
- rl (rolled)
- sev (sevenless)
- nerfin-1 (nervous fingers 1)
- twf (twinfilin)
- Raf (Raf oncogene)
- Ras85D (Ras oncogene at 85D)
- pnt (pointed)
- Vmat (Vesicular monoamine transporter)
- mnb (minibrain)
- mas (masquerade)
- da (daughterless)
